Organism: Escherichia coli K-12
Source: Gene Ontology annotations
Aspect: cellular component
Evidence codes: IBA biological aspect of ancestor; IDA direct assay

Genes annotated directly (1):
- pfkA: part of, IDA PMID:6232272; IBA

GO term: 6-phosphofructokinase complex
A protein complex that possesses 6-phosphofructokinase activity; homodimeric, homooctameric, and allosteric homotetrameric forms are known.
Identifier: GO:0005945
Parent terms: is a transferase complex, transferring phosphorus-containing groups; part of cytosol
